Organism: Homo sapiens
Source: HumanCyc, ConsensusPathDB

Genes (2):
- AGMAT (agmatinase (putative))
- AZIN2 (antizyme inhibitor 2)

Pathway: putrescine biosynthesis II
